# negative regulation of mononuclear cell proliferation

Organism: Mus musculus
Source: Gene Ontology annotations
Aspect: biological process
Evidence codes: IEA electronic annotation; ISO sequence orthology

Any process that stops, prevents, or reduces the frequency, rate or extent of mononuclear cell proliferation.

Genes annotated directly (1):
- Crp (C-reactive protein, pentraxin-related): involved in, IEA; ISO

Further genes annotated to more specific terms (87):
- Pkn1 (protein kinase N1)
- Lrrc32 (leucine rich repeat containing 32)
- Arg2 (arginase type II)
- Gpnmb (glycoprotein (transmembrane) nmb)
- Tgfb1 (transforming growth factor, beta 1)
- Clec4g (C-type lectin domain family 4, member g)
- Inpp5d (inositol polyphosphate-5-phosphatase D)
- Ripor2 (RHO family interacting cell polarization regulator 2)
- Prnp (prion protein)
- Gal (galanin and GMAP prepropeptide)
- Foxp3 (forkhead box P3)
- Marchf7 (membrane associated ring-CH-type finger 7)
- Cd276 (CD276 antigen)
- Prdm1 (PR domain containing 1, with ZNF domain)
- Sox11 (SRY (sex determining region Y)-box 11)
- Shh (sonic hedgehog signaling molecule)
- Crtam (cytotoxic and regulatory T cell molecule)
- Il2 (interleukin 2)
- Cd274 (CD274 antigen)
- Foxj1 (forkhead box J1)
- Ihh (Indian hedgehog)
- Mad1l1 (MAD1 mitotic arrest deficient 1-like 1)
- Slfn1 (schlafen 1)
- Scgb1a1 (secretoglobin, family 1A, member 1)
- Dlg5 (discs large MAGUK scaffold protein 5)
- Tnfrsf13b (tumor necrosis factor receptor superfamily, member 13b)
- Zbtb7b (zinc finger and BTB domain containing 7B)
- Vtcn1 (V-set domain containing T cell activation inhibitor 1)
- Cd300a (CD300A molecule)
- Btla (B and T lymphocyte associated)
- Scrib (scribbled planar cell polarity)
- Spn (sialophorin)
- Lst1 (leukocyte specific transcript 1)
- Cebpb (CCAAT/enhancer binding protein beta)
- Pla2g5 (phospholipase A2, group V)
- Prkar1a (protein kinase, cAMP dependent regulatory, type I, alpha)
- Zc3h12d (zinc finger CCCH type containing 12D)
- Arg1 (arginase, liver)
- Pdcd1lg2 (programmed cell death 1 ligand 2)
- Itch (itchy, E3 ubiquitin protein ligase)
- Il2ra (interleukin 2 receptor, alpha chain)
- Cd24a (CD24a antigen)
- Ido1 (indoleamine 2,3-dioxygenase 1)
- Xcl1 (chemokine (C motif) ligand 1)
- Il4i1 (interleukin 4 induced 1)
- Bmp4 (bone morphogenetic protein 4)
- Sftpd (surfactant associated protein D)
- Gnrh1 (gonadotropin releasing hormone 1)
- Twsg1 (twisted gastrulation BMP signaling modulator 1)
- Erbb2 (erb-b2 receptor tyrosine kinase 2)
- Tarm1 (T cell-interacting, activating receptor on myeloid cells 1)
- Il10 (interleukin 10)
- Ndfip1 (Nedd4 family interacting protein 1)
- Pawr (pro-apoptotic WT1 regulator)
- Il20rb (interleukin 20 receptor beta)
- Ceacam1 (CEA cell adhesion molecule 1)
- Tnfrsf21 (tumor necrosis factor receptor superfamily, member 21)
- Cd44 (CD44 antigen)
- Sdc4 (syndecan 4)
- Atm (ataxia telangiectasia mutated)
- Cblb (Cbl proto-oncogene b)
- Ptpn6 (protein tyrosine phosphatase, non-receptor type 6)
- Laptm5 (lysosomal-associated protein transmembrane 5)
- Btk (Bruton agammaglobulinemia tyrosine kinase)
- Tyrobp (TYRO protein tyrosine kinase binding protein)
- Lgals9 (lectin, galactose binding, soluble 9)
- Pde5a (phosphodiesterase 5A, cGMP-specific)
- Rc3h1 (RING CCCH (C3H) domains 1)
- Dlg1 (discs large MAGUK scaffold protein 1)
- Glmn (glomulin, FKBP associated protein)
- Lyn (Lyn proto-oncogene, Src family tyrosine kinase)
- Pla2g2d (phospholipase A2, group IID)
- Havcr2 (hepatitis A virus cellular receptor 2)
- Peli1 (pellino 1)
- Btn2a2 (butyrophilin, subfamily 2, member A2)
- Ctla4 (cytotoxic T-lymphocyte-associated protein 4)
- Slc4a2 (solute carrier family 4 (anion exchanger), member 2)
- Ptpn11 (protein tyrosine phosphatase, non-receptor type 11)
- Vsig4 (V-set and immunoglobulin domain containing 4)
- Pla2g2f (phospholipase A2, group IIF)
- Tnfrsf14 (tumor necrosis factor receptor superfamily, member 14 (herpesvirus entry mediator))
- Fcgr2b (Fc receptor, IgG, low affinity IIb)
- Cdkn2a (cyclin dependent kinase inhibitor 2A)
- H2-Aa (histocompatibility 2, class II antigen A, alpha)
- Tmem131l (transmembrane 131 like)
- Vsir (V-set immunoregulatory receptor)
- Casp3 (caspase 3)

Identifier: GO:0032945
Parent terms: is a regulation of mononuclear cell proliferation; is a negative regulation of leukocyte proliferation
Regulates: negatively regulates mononuclear cell proliferation
Child terms with annotated genes: negative regulation of lymphocyte proliferation (87)
